Organism: Homo sapiens
Source: Harmonizome dataset GO Biological Process Annotations 2015
Set type: biological process

Genes (7):
- CHI3L1 (chitinase 3 like 1)
- CHI3L2 (chitinase 3 like 2)
- CHIA (chitinase acidic)
- CHID1 (chitinase domain containing 1)
- CHIT1 (chitinase 1)
- CTBS (chitobiase)
- OVGP1 (oviductal glycoprotein 1)

Gene list: chitin catabolic process
The chemical reactions and pathways resulting in the breakdown of chitin, a linear polysaccharide consisting of beta-(1->4)-linked N-acetyl-D-glucosamine residues. (Gene Ontology, GO_0006032)
Link: http://amigo.geneontology.org/amigo/term/GO:0006032
